abnormal chemical nociception
Mus musculus, Mouse Genome Informatics, Mammalian Phenotype annotations of single-gene genotypes

abnormal capability to sense pain elicited by chemical stimulation

Identifier: MP:0002735
Parent terms: is a abnormal touch/nociception
Child terms with annotated genes: increased chemical nociceptive threshold (29); decreased chemical nociceptive threshold (8)

Genes whose perturbation gives this phenotype (7):
- Bhlhe22 (basic helix-loop-helix family, member e22): Bhlhe22<tm1Meg>/Bhlhe22<tm1Meg> PMID:20346763
- Gt(ROSA)26Sor (gene trap ROSA 26, Philippe Soriano): Gt(ROSA)26Sor<tm1(RNU6-RNAi:Trpv1)Thch>/Gt(ROSA)26Sor<+> PMID:18249134
- Ntrk1 (neurotrophic tyrosine kinase, receptor, type 1): Ntrk1<tm1.1Azmo>/Ntrk1<tm1.1Azmo> PMID:24516396
- Oprl1 (opioid receptor-like 1): Oprl1<tm1Hta>/Oprl1<tm1Hta> PMID:12814369
- P2rx3 (purinergic receptor P2X, ligand-gated ion channel, 3): P2rx3<tm1Jwo>/P2rx3<tm1Jwo> PMID:11069182
- Phf24 (PHD finger protein 24): Phf24<tm1.2(HBEGF)Azmo>/Phf24<tm1.2(HBEGF)Azmo> PMID:25242222
- Tacr1 (tachykinin receptor 1): Tacr1<tm1Sph>/Tacr1<tm1Sph> PMID:9537323

Further genes annotated to more specific terms (36):
- Abcc4 (ATP-binding cassette, sub-family C member 4)
- Adcy1 (adenylate cyclase 1)
- Adcy8 (adenylate cyclase 8)
- Asic3 (acid-sensing ion channel 3)
- Bambi (BMP and activin membrane-bound inhibitor)
- Cacna1b (calcium channel, voltage-dependent, N type, alpha 1B subunit)
- Calca (calcitonin/calcitonin-related polypeptide, alpha)
- Cnr1 (cannabinoid receptor 1)
- Drgx (dorsal root ganglia homeobox)
- Esr2 (estrogen receptor 2 (beta))
- Faah (fatty acid amide hydrolase)
- Gria1 (glutamate receptor, ionotropic, AMPA1 (alpha 1))
- Gria2 (glutamate receptor, ionotropic, AMPA2 (alpha 2))
- Grik1 (glutamate receptor, ionotropic, kainate 1)
- Grin2a (glutamate receptor, ionotropic, NMDA2A (epsilon 1))
- Hdc (histidine decarboxylase)
- Htr3a (5-hydroxytryptamine (serotonin) receptor 3A)
- Kcna1 (potassium voltage-gated channel, shaker-related subfamily, member 1)
- Kcnip3 (Kv channel interacting protein 3, calsenilin)
- Ngf (nerve growth factor)
- Nmur2 (neuromedin U receptor 2)
- Pirt (phosphoinositide-interacting regulator of transient receptor potential channels)
- Pitx3 (paired-like homeodomain transcription factor 3)
- Pomk (protein-O-mannose kinase)
- Prokr1 (prokineticin receptor 1)
- Ptger1 (prostaglandin E receptor 1 (subtype EP1))
- Ptgir (prostaglandin I receptor (IP))
- Ptgs2 (prostaglandin-endoperoxide synthase 2)
- Scn9a (sodium channel, voltage-gated, type IX, alpha)
- Slc12a6 (solute carrier family 12, member 6)
- Tafa4 (TAFA chemokine like family member 4)
- Trim23 (tripartite motif-containing 23)
- Trpa1 (transient receptor potential cation channel, subfamily A, member 1)
- Trpm3 (transient receptor potential cation channel, subfamily M, member 3)
- Trpv1 (transient receptor potential cation channel, subfamily V, member 1)
- Trpv4 (transient receptor potential cation channel, subfamily V, member 4)
